# juvenile amyotrophic lateral sclerosis type 27

Organism: Rattus norvegicus
Source: Alliance of Genome Resources disease annotations
Evidence codes: IEA electronic annotation

An amyotrophic lateral sclerosis that is characterized by early childhood-onset lower extremity spasticity manifesting as toe walking and gait abnormalities, followed by progressive lower motor neuron-mediated weakness without sensory signs or symptoms and that has material basis in heterozygous mutation in the SPTLC1 gene on chromosome 9q22.

Associated genes (1):
- Sptlc1 (serine palmitoyltransferase, long chain base subunit 1): implicated via orthology, IEA based on SPTLC1 (Hsa)

Identifier: DOID:0081381
Synonyms: ALS27; AMYOTROPHIC LATERAL SCLEROSIS 27, JUVENILE; amyotrophic lateral sclerosis type 27
Parent terms: is a autosomal dominant disease; is a Juvenile Amyotrophic Lateral Sclerosis
